Organism: Drosophila melanogaster
Source: Gene Ontology annotations
Aspect: biological process
Evidence codes: IBA biological aspect of ancestor; IEA electronic annotation; IMP mutant phenotype; ISS sequence or structural similarity

Genes annotated directly (7):
- CG2201 (uncharacterized protein): involved in, ISS; IBA
- bbc (bb in a boxcar): involved in, IBA
- CG7149 (uncharacterized protein): involved in, IBA
- CG33116 (uncharacterized protein): involved in, IBA
- eas (easily shocked): involved in, IBA; IEA
- Pect (Phosphoethanolamine cytidylyltransferase): involved in, IMP PMID:33064773; IEA; ISS; IBA
- Pisd (Phosphatidylserine decarboxylase): involved in, IMP PMID:33064773; IMP PMID:39680501; IBA; IEA

GO term: phosphatidylethanolamine biosynthetic process
The chemical reactions and pathways resulting in the formation of phosphatidylethanolamine, any of a class of glycerophospholipids in which a phosphatidyl group is esterified to the hydroxyl group of ethanolamine.
Identifier: GO:0006646
Synonyms: phosphatidylethanolamine anabolism; phosphatidylethanolamine biosynthesis; phosphatidylethanolamine formation; phosphatidylethanolamine synthesis
Parent terms: is a phosphatidylethanolamine metabolic process; is a glycerophospholipid biosynthetic process
